response to growth factor
Sus scrofa, Gene Ontology annotations

Any process that results in a change in state or activity of a cell or an organism (in terms of movement, secretion, enzyme production, gene expression, etc.) as a result of a growth factor stimulus.

Identifier: GO:0070848
Synonyms: response to growth factor stimulus
Parent terms: is a response to endogenous stimulus
Child terms with annotated genes: response to hepatocyte growth factor (3); response to platelet-derived growth factor (12); response to epidermal growth factor (22); cellular response to growth factor stimulus (226); response to transforming growth factor beta (70); response to BMP (48); response to fibroblast growth factor (42); response to nerve growth factor (11)
Aspect: biological process
Evidence codes: IEA electronic annotation

Genes annotated directly (3):
- GATA6 (GATA binding protein 6): involved in, IEA
- EPHA2 (EPH receptor A2): involved in, IEA
- TBC1D7 (TBC1 domain family member 7): involved in, IEA

Further genes annotated to more specific terms (231):
PGF, WFIKKN2, LOC100520248, ANXA1, PDGFB, GDF6, COL4A2, CXCL8, TGFBR1, HAS2, TGFB2, HAP1, NRP2, GDF2, MYO1C, HEYL, MEF2C, FOXH1, NTF4, A0A286ZJU7, DAB2IP, VEGFD, APPL2, BMP8A, FGF1,
SMAD9, NTF3, AKT1S1, DLX1, TLR4, USP15, WNT7A, NOTCH1, RACK1, MAPKAPK2, FRS3, FER, BMP6, NRP1, PRKD2, HGF, MAPK3, TGFBR3L, FGF17, SRC, FGF19, BMPR2, RGMB, SACK1G, FGFR2,
XCL1, SHC1, NFKBIZ, FERMT2, FLRT1, CREB1, PTPN12, FGFRL1, DUSP3, WNT2, GAS1, LOC100152566, SHOC2, ZFHX3, PDE3A, HYAL1, SMAD4, WWOX, PIK3CD, MARS1, AMHR2, MSTN, FGF9, IQGAP1, STMN2,
VEGFB, TGFBR3, ATF2, SCUBE1, FGFR3, TMEM100, CD44, DUSP22, SHCBP1, FGF6, EEF1A1, SOX5, FGF10, VSTM2A, RPS6KB1, CHRD, HYAL2, GAB1, FLRT3, ADAMTS12, PDGFRA, CITED2, ZFYVE9, MED1, NR3C1,
FGF7, LEFTY2, NUS1, PDGFRL, PLCG1, CIB1, FNDC4, GDF3, SMAD6, KNSTRN, TWF2, RUNX3, VEGFC, FGF22, SFRP1, BMPR1B, ACVR1C, ARRB2, SPHK1, SCUBE3, APPL1, NTRK2, FGF2, WNT10A, FGFR4,
HJV, DAB2, ACVR2A, ZYX, FGF5, GDF7, SLC39A5, SPRY2, RIPK1, EMD, NDNF, NFIA, ZPR1, PDCD5, TRIM71, ROCK2, LOC100620374, ERN1, CRKL, CITED1, ZFYVE27, SLC4A7, DLX5, DLX3, URI1,
FGFR1, GJA1, ACVRL1, GDF11, MAP3K7, BMP7, NTRK1, BMP2, BDNF, FLT1, ZMIZ1, ENG, STAT5B, ITGB5, SNAI2, TMEM108, GAREM1, SEMA6A, ERBB2, SMAD5, PDE8A, WFIKKN1, JUN, LRRC32, MAP2K3,
RAB14, ADAM9, FGF23, LTBP3, LOC100524517, PDGFRB, FGF18, FLRT2, TGFBR2, RGCC, VEGFA, ACVR1, CCN3, A0A287BBU6, VIL1, ACVR2B, TGFB1, SOX9, FSHB, ADAMTS7, BMP4, BMP10, GJA5, SOX6, FGF4,
FOXC1, MAPK14, SMAD7, HFE, GDF5, KL, USP9X, FLT4, TGFB3, CCL2, FGF20, HTRA2, WNT5A, RELA, FGF3, SMAD2, NTRK3, DLL4, CHURC1, BAG4, NLK, CTNNB1, HIVEP1, NPR2, NGF,
SMAD3, HSPB1, KDR, SYAP1, FGF16, PTPN11
